Receptor L-domain
Homo sapiens, Harmonizome dataset InterPro Predicted Protein Domain Annotations

Link: https://www.ebi.ac.uk/interpro/entry/IPR000494
Set type: protein domain
Association: protein-protein domain associations by sequence similarity to domain signatures
Measurement: association by computational motif search

Genes (7):
EGFR, ERBB2, ERBB3, ERBB4, IGF1R, INSR, INSRR
